# putrescine biosynthetic process

Organism: Escherichia coli K-12
Source: Gene Ontology annotations
Aspect: biological process
Evidence codes: IBA biological aspect of ancestor; IDA direct assay; IEA electronic annotation

The chemical reactions and pathways resulting in the formation of putrescine, 1,4-diaminobutane; putrescine can be synthesized from arginine or ornithine and is the metabolic precursor of spermidine and spermine.

Genes annotated directly (2):
- speB (agmatinase): involved in, IEA; IBA
- speA (biosynthetic arginine decarboxylase): acts upstream of or within, IDA PMID:4571773 | involved in, IBA; IEA

Identifier: GO:0009446
Synonyms: putrescine anabolism; putrescine biosynthesis; putrescine formation; putrescine synthesis
Parent terms: is a polyamine biosynthetic process; is a putrescine metabolic process
